Organism: Canis lupus familiaris
Source: Gene Ontology annotations
Aspect: molecular function
Evidence codes: IEA electronic annotation

Genes annotated directly (1):
- KMO: enables, IEA

GO term: kynurenine 3-monooxygenase activity
Catalysis of the reaction: L-kynurenine + H+ + NADPH + O2 = 3-hydroxy-L-kynurenine + H2O + NADP+.
Identifier: GO:0004502
Synonyms: kynurenine 3-hydroxylase activity
Parent terms: is a oxidoreductase activity, acting on paired donors, with incorporation or reduction of molecular oxygen, NAD(P)H as one donor, and incorporation of one atom of oxygen
